Alanine And Aspartate Metabolism WP240
Mus musculus, Enrichr library WikiPathways 2024 Mouse

Set type: genes taking part in a curated pathway
Resource: https://www.wikipathways.org/

Genes (15):
Gad1, Got1, Agxt, Crat, Abat, Got2, Gad2, Aspa, Gpt, Dars1, Ass1, Pcx, Adsl, Carns1, Asl
